AMY2A (Homo sapiens): relations recorded in curated interaction databases

AMY2A interacts with AMY2B (BioGRID) [PMID 33961781]; ANKRD9 (BioGRID) [PMID 33961781]; APEX1 (BioGRID) [PMID 28986522]; BCL2L12 (IntAct/BioGRID) [PMID 26186194, 28514442]; BTBD1 (BioGRID) [PMID 33961781]; CDK6 (IntAct/BioGRID) [PMID 23602568]; CHD4 (BioGRID) [PMID 28977666]; DUSP4 (IntAct/BioGRID) [PMID 31980649]; GP2 (HPRD) [PMID 1284286]; GYG1 (BioGRID) [PMID 33961781]; GYG2 (BioGRID) [PMID 33961781]; GYS1 (BioGRID) [PMID 33961781]; HSPA5 (BioGRID) [PMID 33961781]; IGF1R (IntAct/BioGRID) [PMID 21988832]; KRT17 (BioGRID) [PMID 29859926]; RIOK2 (BioGRID) [PMID 33961781]; TOMM7 (BioGRID) [PMID 33961781]; TRIAP1 (IntAct/BioGRID) [PMID 21988832]; ZNF843 (BioGRID) [PMID 33961781].